Transcription factor: GSX2 (GS homeobox 2)
Species: Homo sapiens
Database: ChEA3, Enrichr query co-occurrence library
Content: the 300 genes that most often appear with the factor in gene lists submitted for enrichment analysis

Co-occurring genes (291):
GBX2, GSX1, NR2E1, DLX2, PAX6, DLX1, EN1, LHX2, BARHL2, OTX1, EOMES, BARX1, NEUROG2, PITX2, LHX9, NR2F2, OTX2, SOX2, ZIC1, INSM1, CACNA1A, OLIG2, ASCL1, LHX5, LMX1B,
SIX3, EN2, PHOX2B, UNCX, EMX2, DMRTA2, POU3F2, POU4F2, LHX1, SP8, ONECUT2, FOXB1, SOX1, FOXA1, GLI2, NR5A1, FOXD3, EVX1, OLIG3, HOXD11, EMX1, FEZF2, ALX4, DLX5, ONECUT1,
LMX1A, BHLHE40, SLC6A2, PAX7, DLX6, GATA4, SALL3, TBR1, AURKB, MEIS1, GSC, FOXC2, OSER1, POU4F1, GATA3, TBX15, MSX2, ISL1, MECOM, VAX1, LHX8, PDGFRA, FOXC1, POU3F3, HOOK2,
GATA2, SOX9, POU3F1, EBF1, LPAR1, DBX1, LEF1, SOX21, PRKRA, FOXG1, TLX1, PAX5, FOXF2, NEUROG1, FOXA2, HMX2, NEUROD2, SHOX2, ZFHX3, DMRT3, ISL2, GFI1, CDX2, IRX1, EBF2,
WT1, FEZF1, RFX4, HOXB13, ALX1, NTN1, TBX2, FOXD1, TFAP2C, SP9, OTP, OLIG1, PAX3, HOXD10, HMX1, TLX3, SIX1, PRRX1, ZIC2, HOXD8, MNX1, ZIC3, SIX2, TBX1, GAD1,
MAFB, SOX14, UBA2, MYB, LHX6, MSX1, SALL1, EGR2, CHD6, BHLHE22, PAX9, WNT3, ZIC4, PLPPR3, GAD2, NPPC, PROX1, ESRRG, ATOH1, EGR3, HOXC10, FEV, PTF1A, KLF4, EBF3,
HNF1B, FOS, NRN1, NR2F1, POU4F3, SP5, HMX3, IRX3, SIM1, LBX1, NR5A2, PAX1, IRX5, NFIB, HOXC8, HHAT, HLX, HOXD13, PCDH8, SOX17, ALX3, HES5, TWIST1, PAX2, NR4A2,
TINAGL1, CDK5R2, ATF3, LHFPL3, TBX4, GATD3, BARHL1, NFIA, SOX11, HOXC13, DLL1, NCOA3, BMP7, HOXD9, NEUROD1, BCL11A, TBXT, LHX4, GRIK3, COL2A1, EPHB1, HOXB5, SIX6, VSX2, OSR2,
INHBB, MEIS2, SFRP2, FOXD2, ONECUT3, HOXB9, FOXQ1, CELSR1, SOX6, HAND1, DLX3, TBX3, TBX20, TAL1, HOXA2, HOXA13, TFAP2A, BARX2, HOXB2, SEMA5B, HOXA7, EFNA2, DMBX1, HAND2, ALDH1A2,
PRDM1, HOXB3, HOXC4, TGIF1, CYP26A1, S100G, FZD9, VAX2, FLI1, SOX4, EGR1, EGR4, DUSP6, TBX21, SIM2, DDR2, DMRT1, HOXD12, TEAD1, MMP25, GDNF, WNT1, MOCOS, ANK1, GADD45G,
IRX2, VSIG2, HOXC9, CUX2, HOXA10, RGMA, FGFR1, DLX4, SOX7, PRDM13, GBX1, PDHX, ZIC5, SOX8, PRDM6, RARA, EYA2, TBX5, HOXA1, SCRT1, LGALSL, BHLHE23, MSC, PRDM16, FOXP2,
SKOR1, RSPO1, TFAP2B, PTP4A3, FAT4, RUNX1T1, SOX3, VGLL2, PRPH, SATB2, HEY2, PITX1, TCF7L2, NFATC1, CXCR4, NMNAT2
